Methanobrevibacter olleyae: curated Gene Ontology annotations
Source: UniProt-GOA
Evidence codes: IDA direct assay

NAD+ catabolic process (biological process, GO:0019677)
- tcpO (Probable 2' cyclic ADP-D-ribose synthase TcpO): involved in, IDA PMID:29395922

NAD+ nucleosidase activity (molecular function, GO:0003953)
- tcpO: enables, IDA PMID:29395922
